Organism: Homo sapiens
Source: ChEA3 tissue library, heart
Content: genes co-expressed with the factor in samples of this tissue

Co-expressed genes (300):
ZNF322, IFT70B, ZNF816, ELOA, NOL10, HSPA14, WDR89, SETMAR, CSNK1G1, ZKSCAN7, ERCC8, MTERF1, NBPF3, ZSCAN32, IFT38, IFT70A, ZNF337, CCDC148, ZNF518A, MED6, ALG10, RP11-113D6.10, ZRANB1, PARG, SLC30A5,
ZFAT, OBI1, FUT4, POLR1E, PRPF18, TLCD4-RWDD3, SHQ1, ZNF718, ZNF550, CLUHP3, IQUB, CIBAR1, EXO5, SENP8, ROCK1, CTD-2331H12.8, LINC00680, IQCH, LRRC37BP1, ZC3H10, ZNF267, C5orf34, CREB1, ZNF154, SYT16,
SUZ12P1, VDAC1P8, AP4B1, DET1, JRK, SLC25A51, GUSBP1, USP3, RCL1, ZNF57, CASP8AP2, ZNF23, FAM91A1, HDX, TMEM128, KIF27, MRPS31P4, POLR1HASP, GANC, TMEM260, BRI3BP, ZNF256, CTD-2116N17.1, CDYL2, PARGP1,
UBXN8, C1QTNF3-AMACR, NBPF1, KLRA1P, PRR4, GPR61, NFATC3, KIF9, PRIM2, ZNF137P, RP11-611O2.3, RP5-1021I20.4, DNAAF4, TPH1, THUMPD3, BPHL, CD27, LRRC37A17P, HLA-L, RP11-27I1.4, TPTE2P2, SLC50A1, AMZ1, ST7, NKAPP1,
AC092835.2, SEC22B, STRIP1, ERMAP, BMS1, CFAP44, TAOK1, PDPK2P, PDPK1, YTHDF3, MRPS31P5, CSNK1A1, RP11-453E17.3, ALX3, SUGT1, ZNF140, BMS1P2, BCDIN3D, ZNF22, SCAMP1, SAXO2, WARS2, RBFA, ADH6, BBS12,
SLC16A6, ATP6AP1L, BMS1P4, ZNF512, HAUS2, RP11-815J4.6, OAZ3, RBM4B, BEST4, TZMP1, TSTD3P, EIF4ENIF1, CTD-2666L21.1, ANKRD18EP, FAM231D, RPL23AP53, MGAT2, ZNF286B, DGCR5, EIF2AK3, ZNF845, PDPR, GFOD3P, PDXDC1, RAB40A,
RP11-345P4.6, DCP1A, PIGBOS1, RP3-461F17.3, LLNLF-187D8.1, SMAD1, KDM4D, CERS6, UBE2Q2, ARHGEF38, KDM8, ZNF19, NBPF12, TMEM26, LASP1NB, SLITRK5, ZBTB35, NAALADL2, ZNF883, RPL23AP2, LL22NC03-80A10.6, RIOX1, TIMM23B, RP11-295P9.13, IK,
NT5C1B, CCDC32, CENPBD1P, LA16C-306E5.2, RP11-206L10.8, ZNF701, AC093642.5, PVRIG, MOSMO, OR2C3, CCDC13, TIRAP, RCAN3, PDXDC2P, CC2D2B, UCHL3, GLUD1P3, WRN, DTWD1, HNRNPA1L2, ADAM21, FLVCR2, LRRC74BNL, AGAP4, FAM86EP,
RP11-1415C14.4, RP4-777O23.3, TPTE2P6, ABHD16A, INTS12, RP11-848P1.9, GNRHR, RP11-507M3.1, UBE2Q2P16, RNF32, RPSAP41, HAPSTR1, ATP13A4, ALG1L2, ACMSD, MLEC, SCN1A, RP11-611L7.2, RP1-274L7.4, EAF1, TCTN2, C14orf93, SYNJ2BP-COX16, GPN1, ACVR2A,
AC025335.1, RP11-1277A3.2, RP1-283E3.4, C10orf143, LRRC8B, SMURF2P1, HSD3BP5, VPS11, IQANK1, KIZ, APOBEC3F, CDH9, PCED1B, FSIP1, LAP3, DNM1P46, SUGT1P3, RP11-467J12.4, AC002429.5, PPP1R2, RP3-454G6.2, ZNRF2P2, MYB, SMG1P6, RP11-834C11.7,
SDHAP1, FAM187A, RP11-504P24.3, SLC24A4, EDRF1, RPS4XP16, ANKRD20A7P, ODF2, ZCCHC18, OR2A9P, ALG14, INCA1, FER1L5, KCNJ13, RP11-96L14.7, PTPN22, SLC71A3P, XX-CR54.1, RP11-795F19.5, GUCY2C, MATN1, HOXA3, LINC00674, PPIEL, RP11-174O3.3,
FAM86B3P, SERGEF, RP11-96A1.4, RP11-248C1.3, PZP2P, UGT2A3, MMAA, TAF1A, SLC35F4, BCAS1, RP11-727A23.1, OGFOD2, ERVK3-1, AC010547.9, C20orf204, FBXL13, FAM216A, UBE2Q2P1, AF011889.5, PLGLB2, MISFA, BPI, ATE1OSP, SUGT1P1, RP11-111F5.5

Transcription factor: ZNF433 (zinc finger protein 433)
